Organism: Mus musculus
Source: singleCellBase
Tissue: Placentas

Markers, PMID 30402542 (1):
Tk1

Markers, PMID 30402542 (1):
- Pcna (proliferating cell nuclear antigen)

Markers, PMID 30402542 (1):
Vim

Cell type: Fibroblasts, Placentas
Subtypes: Pan fibroblasts3 cells
Papers: A single-cell survey of the Human first-trimester placenta and decidua
